Gene set: MG63 BONE
Species: Homo sapiens
Database: Enrichr library Cancer Cell Line Encyclopedia
Set type: genes highly expressed in a cancer cell line relative to other lines
Resource: https://portals.broadinstitute.org/ccle/home

Genes (114):
- ZDHHC21 (zDHHC palmitoyltransferase 21)
- LOC100129104
- MT1M (metallothionein 1M)
- CCDC107 (coiled-coil domain containing 107)
- LOC388630
- RASL12 (RAS like family 12)
- LOC400550
- NAF1 (nuclear assembly factor 1 ribonucleoprotein)
- CCKAR (cholecystokinin A receptor)
- MBNL1-AS1 (MBNL1 antisense RNA 1)
- TMEM119 (transmembrane protein 119)
- TCF21 (transcription factor 21)
- SVEP1 (sushi, von Willebrand factor type A, EGF and pentraxin domain containing 1)
- LOC100192378
- ARHGEF39 (Rho guanine nucleotide exchange factor 39)
- IFNE (interferon epsilon)
- ETFDH (electron transfer flavoprotein dehydrogenase)
- MIR31HG (MIR31 host gene)
- AARS2 (alanyl-tRNA synthetase 2, mitochondrial)
- TTTY14 (testis expressed transcript, Y-linked 14)
- NPR2 (natriuretic peptide receptor 2)
- BDKRB1 (bradykinin receptor B1)
- UTP23 (UTP23 small subunit processome component)
- IL12A (interleukin 12A)
- SNRPC (small nuclear ribonucleoprotein polypeptide C)
- PRSS12 (serine protease 12)
- KCNB1 (potassium voltage-gated channel subfamily B member 1)
- DEFB123 (defensin beta 123)
- ZNF853 (zinc finger protein 853)
- FIP1L1 (factor interacting with PAPOLA and CPSF1)
- INSYN1 (inhibitory synaptic factor 1)
- HGF (hepatocyte growth factor)
- C22orf42 (chromosome 22 open reading frame 42)
- TRAM2 (translocation associated membrane protein 2)
- EPHA5 (EPH receptor A5)
- MKX (mohawk homeobox)
- SCFD2 (sec1 family domain containing 2)
- FLJ37798
- KRTAP1-5 (keratin associated protein 1-5)
- AFG3L1P (AFG3 like matrix AAA peptidase subunit 1, pseudogene)
- CSF1 (colony stimulating factor 1)
- PPID (peptidylprolyl isomerase D)
- CDH6 (cadherin 6)
- BAIAP2L2 (BAR/IMD domain containing adaptor protein 2 like 2)
- BNC2 (basonuclin zinc finger protein 2)
- WNT2B (Wnt family member 2B)
- LINC00619 (long independently transcribed non-coding RNA 619)
- FAM107A (family with sequence similarity 107 member A)
- DCUN1D4 (defective in cullin neddylation 1 domain containing 4)
- XK (X-linked Kx blood group antigen, Kell and VPS13A binding protein)
- MGARP (mitochondria localized glutamic acid rich protein)
- LOC100507254
- HRCT1 (histidine rich carboxyl terminus 1)
- RXRB (retinoid X receptor beta)
- GLO1 (glyoxalase I)
- MRPL14 (mitochondrial ribosomal protein L14)
- CDC5L (cell division cycle 5 like)
- CCDC152 (coiled-coil domain containing 152)
- WIZ (WIZ zinc finger)
- MYH2 (myosin heavy chain 2)
- BGN (biglycan)
- CHRDL1 (chordin like 1)
- FGF7 (fibroblast growth factor 7)
- COL23A1 (collagen type XXIII alpha 1 chain)
- LDB2 (LIM domain binding 2)
- RING1 (ring finger protein 1)
- VPS52 (VPS52 subunit of GARP complex)
- ADAM33 (ADAM metallopeptidase domain 33)
- TMEM74 (transmembrane protein 74)
- RAD21-AS1 (RAD21 antisense RNA 1)
- C4orf46 (chromosome 4 open reading frame 46)
- CORO2B (coronin 2B)
- TMEM8B (transmembrane protein 8B)
- BMPER (BMP binding endothelial regulator)
- MTHFSD (methenyltetrahydrofolate synthetase domain containing)
- PITX1 (paired like homeodomain 1)
- LOC283483
- SORBS3 (sorbin and SH3 domain containing 3)
- LOC158376
- CYP26B1 (cytochrome P450 family 26 subfamily B member 1)
- LOC100131691
- PKNOX2 (PBX/knotted 1 homeobox 2)
- MYPN (myopalladin)
- ADAMTSL1 (ADAMTS like 1)
- LOC100507193
- BMP5 (bone morphogenetic protein 5)
- ZNF668 (zinc finger protein 668)
- TBX15 (T-box transcription factor 15)
- ARMC6 (armadillo repeat containing 6)
- LOC100132987
- DLX4 (distal-less homeobox 4)
- YJEFN3 (YjeF N-terminal domain containing 3)
- BARX1 (BARX homeobox 1)
- SNAPC3 (small nuclear RNA activating complex polypeptide 3)
- LOC100652951
- ADAMTS5 (ADAM metallopeptidase with thrombospondin type 1 motif 5)
- LPIN1 (lipin 1)
- SCN3A (sodium voltage-gated channel alpha subunit 3)
- ADAMTS2 (ADAM metallopeptidase with thrombospondin type 1 motif 2)
- CCBE1 (collagen and calcium binding EGF domains 1)
- ALX3 (ALX homeobox 3)
- FGF5 (fibroblast growth factor 5)
- DBNDD1 (dysbindin domain containing 1)
- ADGRG7 (adhesion G protein-coupled receptor G7)
- SGCG (sarcoglycan gamma)
- ARL2BP (ARF like GTPase 2 binding protein)
- SHISAL1 (shisa like 1)
- LOC100652798
- TIGD5 (tigger transposable element derived 5)
- FOXF1 (forkhead box F1)
- MASP1 (MBL associated serine protease 1)
- TMEM63B (transmembrane protein 63B)
- NFIX (nuclear factor I X)
- TESK1 (testis associated actin remodelling kinase 1)
